# DUSP4

Organism: Homo sapiens
Source: miEAA, NPInter mature

microRNAs (25):
hsa-miR-1287-5p, hsa-miR-188-3p, hsa-miR-1911-3p, hsa-miR-204-5p, hsa-miR-211-5p, hsa-miR-299-3p, hsa-miR-29b-2-5p, hsa-miR-3065-3p, hsa-miR-3147, hsa-miR-3153, hsa-miR-320a-3p, hsa-miR-320b, hsa-miR-320c, hsa-miR-320d, hsa-miR-320e, hsa-miR-4269, hsa-miR-4287, hsa-miR-4290, hsa-miR-4314, hsa-miR-449c-3p, hsa-miR-624-3p, hsa-miR-629-3p, hsa-miR-9-3p, hsa-miR-92a-1-5p, hsa-miR-942-5p
